MP:0010404 ostium primum atrial septal defect
Mus musculus, Enrichr library MGI Mammalian Phenotype 2017

Set type: genes associated with a phenotype

Genes (13):
- Flna (filamin, alpha)
- Tgfb2 (transforming growth factor, beta 2)
- Zfpm2 (zinc finger protein, multitype 2)
- Ccn1 (cellular communication network factor 1)
- Tbx5 (T-box 5)
- Ryr1 (ryanodine receptor 1, skeletal muscle)
- Dnah11 (dynein, axonemal, heavy chain 11)
- Tll1 (tolloid-like)
- Nr1d2 (nuclear receptor subfamily 1, group D, member 2)
- Epha3 (Eph receptor A3)
- Gja5 (gap junction protein, alpha 5)
- Fbln1 (fibulin 1)
- Bmp4 (bone morphogenetic protein 4)
